Organism: Homo sapiens
Source: Orphanet rare diseases and associated genes

Associated genes (1):
- STAT1 (signal transducer and activator of transcription 1): disease-causing germline mutation(s)

Disease: Mendelian susceptibility to mycobacterial diseases due to partial STAT1 deficiency
Mendelian susceptibility to mycobacterial diseases (MSMD) due to partial STAT1 (signal transducer and activator of transcription 1) deficiency is a genetic variant of MSMD characterized by a partial defect in the interferon (IFN)-gamma pathway, leading to mild mycobacterial infections.
Identifier: ORPHA:319595
Parent terms: is a Autosomal dominant mendelian susceptibility to mycobacterial diseases due to a partial deficiency
